# Dianzani autoimmune lymphoproliferative syndrome

Organism: Homo sapiens
Source: Enrichr library Rare Diseases GeneRIF ARCHS4 Predictions
Set type: genes associated with a disease
Resource: https://www.ncbi.nlm.nih.gov/gene/about-generif

Genes (200):
ABTB1, ACAP1, ADAM8, ADAR, ADCY7, ADGRE5, AKNA, AOAH, APBB1IP, APOBEC3G, APOBR, ARAP1, ARHGAP25, ARHGAP27, ARHGAP30, ARHGAP4, ARHGAP45, ARHGAP9, ARHGDIB, ARHGEF1, ARPC1B, ARPC2, ARRB2, ATG16L2, B2M,
BATF3, BIN2, BIRC3, BTN3A1, BTN3A3, CASP1, CASP4, CASP8, CCDC88B, CCND3, CD247, CD3E, CD44, CD48, CD53, CDC42SE1, CEACAM3, CFP, CORO1A, COTL1, CRACR2A, CSF2RB, CSK, CTLA4, CYTH1,
CYTH4, CYTIP, DDX59, DEF6, DOCK2, DOCK8, DOK2, DPEP2, EFHD2, ELF4, EMP3, EVI2B, FERMT3, FGD3, FGR, FMNL1, FPR1, FYB1, GBP2, GBP5, GIMAP5, GMFG, GMIP, GPSM3, GRK2,
GRK6, HCK, HCLS1, HLA-A, HLA-B, HLA-C, HLA-E, ICAM3, IFI16, IFITM2, IFNG, IKZF1, IL16, IL17F, IL17RA, IL18RAP, IL22, IL26, IL2RA, IL2RG, INPP5D, IRF1, IRF9, ISG20, ITGAL,
JAK3, JAML, LAPTM5, LCP1, LCP2, LILRB3, LRCH4, LRRC25, LSP1, MAP3K3, MAP4K1, MOB3A, MSN, MYBL1, MYO1F, MYO1G, NADK, NBEAL2, NCF1, NCF1B, NCF2, NCF4, NCKAP1L, NFAM1, NLRC5,
PARVG, PCED1B, PIK3CD, PLCB2, PLEKHA3P1, PPM1M, PPP1R18, PRKCH, PSD4, PSMB9, PSME1, PSTPIP1, PTK2B, PTPN6, PTPRC, R3HDM4, RAC2, RASAL3, RASGRP2, RASGRP4, RASSF5, RGS14, RHOG, RIN3, RIPOR2,
RNF149, RPS6KA1, RUNX3, SASH3, SELPLG, SH2D2A, SH3BGRL3, SH3BP1, SHKBP1, SIPA1, SIRPB1, SMAP2, SPI1, STAT4, STAT5B, STAT6, STK10, STK17B, STK4, STXBP2, SUN2, TAGAP, TAGLN2, TAP1, TBC1D10C,
TCIRG1, TGFB1, THEMIS2, TIMM8AP1, TMC6, TMC8, TMEM71, TNFRSF10C, TNFRSF1B, TNFSF8, TRAC, TRAF3IP3, TRAV3, TRAV6, TRBC1, TRBC2, TRBV30, TRIM22, TYK2, VASP, VSIR, WARS1, WAS, WIPF1, ZDHHC18
